Organism: Bos taurus
Source: Gene Ontology annotations
Aspect: biological process
Evidence codes: IEA electronic annotation

Genes annotated directly: involved in, IEA (4):
NRP2, SEMA3E, PLXNA1, PLXNA3

GO term: gonadotrophin-releasing hormone neuronal migration to the hypothalamus
The directional movement of a gonadotrophin-releasing hormone producing neuron from the nasal placode to the hypothalamus.
Identifier: GO:0021828
Synonyms: gonadotropin-releasing hormone neuronal migration to the hypothalamus
Parent terms: is a neuron migration; is a hypothalamic tangential migration using cell-axon interactions; part of hypothalamus gonadotrophin-releasing hormone neuron development
